Relations of Homo sapiens BECN2 in curated interaction databases, through Pathway Commons

BECN2 interacts with ADRB2 (BioGRID) [PMID 23954414]; AMBRA1 (IntAct/BioGRID) [PMID 23954414]; ATG14 (IntAct/BioGRID) [PMID 23954414, 28218432]; BCL2 (IntAct) [PMID 23954414]; CNR1 (BioGRID) [PMID 23954414]; GPRASP1 (IntAct/BioGRID) [PMID 23954414]; HMGB1 (BioGRID) [PMID 23954414]; MYCN (BioGRID) [PMID 35013218]; PIK3C3 (IntAct) [PMID 23954414]; RUBCN (BioGRID) [PMID 23954414]; TP53INP2 (BioGRID) [PMID 23954414]; UVRAG (IntAct/BioGRID) [PMID 23954414].